ZBTB11 human tf ARCHS4 coexpression
Homo sapiens, Enrichr library ARCHS4 TFs Coexp

Set type: genes whose expression correlates most with the named gene across public RNA-seq samples
Resource: http://amp.pharm.mssm.edu/archs4

Genes (299):
ABHD6, ABI3, AC002543.2, AC007000.10, AC007969.5, AC011933.2, AC099535.4, ACAP2, ADHFE1, ADNP, AFF3, AFF4, AHCTF1, AL162151.3, ALPK1, ANAPC1, ANKRD20A19P, ANKRD44, ANKRD49, ANKRD61, APAF1, APOBEC4, APOBR, ARID4B, ARPC3P2,
ARRDC3, ATAD2B, ATM, ATOSA, ATP11B, B4GALNT2, BCAP31P1, BCAS4, BIN2P1, BIRC6, BLTP1, BMAL1, BMS1P1, BNIP2, BNIP3P25, BRWD1, C7orf25, CCDC158, CCDC91, CCNT1, CCSAP, CD101, CDK19, CDV3, CENPC,
CENPP, CEP128, CFLAR, CHD1, CHD2, CLHC1, CLK1, CNTRL, COPZ2, CREBRF, CTB-147C22.3, CTC-340A15.1, CTCF, CTD-2207O23.3, CTD-2325K12.1, CTD-2666L21.1, CTD-3107M8.2, CTDSPL2, CYLD, DDHD1, DDX3X, DENND4A, DENND4C, DERL3, DIAPH1,
DIP2B, DMXL1, DOCK11, DOCK2, DYNC1I1, DYRK1A, EPC1, EXOC8, EXOG, FAM13B, FBXL2, FBXO28, FCHSD1, FDPSP7, FERP1, FGFBP3, FGR, FNBP4, FNDC4, FRMD4B, GABPA, GAREM1, GMCL1, GNA13, GNPTG,
H2BC8, HAPSTR1, HELZ, HERC1, HSPH1, ICE1, IFRD1, IKZF1, INO80D, INSL4, INTS6, KAT6A, KB-1027C11.4, KRT18P5, LGALS9B, LIN54, LINS1, LNPEP, LRRC58, MALT1, MAP3K1, MAP3K2, MARF1, MATCAP2, MBNL1,
MED13, MED13L, METTL4, MGMT, MICD, MKRN5P, MMEL1, MYCBP2, NAP1L4P1, NPIPB1P, NR2C2, NSA2, NSRP1P1, NUFIP2, NUP133, NUP153, NUP50, NUP58, OR10V3P, OR13E1P, OR7E125P, OSBPL8, PAIP1, PATE2, PBX4,
PCDHB4, PCF11, PCNX1, PDE4D, PHF3, PHF6, PIK3C3, PIK3CA, PIKFYVE, PIN4P1, PKN2, PLK4, POLR2B, POU3F2, PPP1R15B, PPP1R3F, PPP4R3B, PPP6R3, PSMD5, PTBP3, RAB3GAP2, RALGAPA1, RANBP2, RB1CC1, RBBP6,
RBM15, RBM39, RICTOR, RIF1, RIMBP2, RLF, RLIM, RNF169, RP11-126O22.1, RP11-173A6.2, RP11-178D12.2, RP11-263K4.1, RP11-348H3.2, RP11-397P13.6, RP11-434I12.5, RP11-452D12.1, RP11-474L11.5, RP11-488L18.4, RP11-531F16.3, RP11-548K12.1, RP11-574K11.27, RP11-57K17.1, RP11-599J14.2, RP11-62J1.3, RP11-749H20.3,
RP11-849F2.7, RP11-85G20.2, RP11-9L18.2, RP13-93L13.1, RP13-93L13.2, RPL13AP, RPS21P4, RPS2P24, RRAGA, RRN3, RUMY4, RWDD1, RWDD4P1, SBNO1, SCAF8, SCB-64M4.1, SDE2, SEM1P1, SENP1, SEPHS1P1, SETDB2, SETSIP, SETX, SF3B1, SHOC2,
SHPRH, SIDT1, SLBP, SLFN12L, SLFN5, SMARCA2, SMC4, SMCHD1, SMG1, SMG1P2, SNRK, SNRPB2, SNRPCP2, SP3, SPDYA, SPRTN, SPTY2D1, SRSF3, ST3GAL6, STIM2, STK4, STRN, SYNJ1, TAFA1, TASOR2,
TBX21, TET2, THAP12P9, TIGD1, TIPRL, TMEM131L, TNRC6A, TPH2, TPP2, TPR, TRAPPC10, TRAV12-3, TRIP12, TRPM7, UBE2H, UBE2W, UBQLN1, UBR5, UHMK1, UPF3AP2, USP15, USP32, USP34, USP8P1, VCF1,
VCPIP1, VPS13B, VPS13C, VPS54, WAPL, WDR7, WTAP, YAF2, ZBTB1, ZBTB10, ZBTB21, ZBTB44, ZFP91, ZKSCAN8, ZMYND11, ZNF267, ZNF394, ZNF586, ZNF597, ZNF655, ZNF736, ZNF845, ZXDA, ZZEF1
